Gene list: Reversible hydration of carbon dioxide
Species: Homo sapiens
Database: Harmonizome dataset Reactome Pathways 2014
Link: http://www.reactome.org/PathwayBrowser/#/R-HSA-1475029
Set type: pathway

Genes (12):
- CA1 (carbonic anhydrase 1)
- CA12 (carbonic anhydrase 12)
- CA13 (carbonic anhydrase 13)
- CA14 (carbonic anhydrase 14)
- CA2 (carbonic anhydrase 2)
- CA3 (carbonic anhydrase 3)
- CA4 (carbonic anhydrase 4)
- CA5A (carbonic anhydrase 5A)
- CA5B (carbonic anhydrase 5B)
- CA6 (carbonic anhydrase 6)
- CA7 (carbonic anhydrase 7)
- CA9 (carbonic anhydrase 9)
